Organism: Homo sapiens
Source: Harmonizome dataset JASPAR Predicted Human Transcription Factor Targets 2025
Set type: transcription factor
Association: target gene-transcription factor associations predicted using known transcription factor binding site motifs
Measurement: association by computational motif search

Genes (2500):
CNKSR2 H4C15 PLXNA4 SLC39A13-AS1 H3C7 FGD3 GIMAP6 BUB1B-PAK6 CTSC OPN4 SPRR2E GLMN PPARGC1A PLCB1 MAP2K5-DT ZNF146 PAX5 FAM25G GOLGA1 KRTAP21-2 OR2T4 MACROH2A2 RYBP OR2M3 GPR22
PRKAG3 LARP7 PIF1 PLCH2 MXRA8 ARFGAP2 FAM47C OR5B12 PANX3 ARTN PYDC5 CYP4Z1 DLC1 RUNX2 CC2D2A SEPSECS ANTXR2 NIPSNAP3A PCDHA2 TMPRSS4 IL26 ADAMTS10 UBE2QL1 CAMSAP3 SLC15A5
OR14I1 NAALADL2 DDHD2 KRTAP19-8 KRTAP21-3 EIF4EBP2 AP4S1 DDI2 OR2M2 NCKAP5 ANKRD29 DDX18 WASHC4 NLRP5 OR4C6 GRIK5 ASB17 CFH LILRB1 UGT2B4 TCEAL2 ERICH2 KRTAP19-5 ZNG1E WASH8P
CYLC1 CYP7A1 SERPINE3 CLEC1B RIBC1 FCAR ZNF585A PRDM9 OR4C13 SYT4 CRIPT EFCAB13 JADE3 EIF3E LGSN TINAG RBIS PLA1A OR4C5 FBXL15 MYOZ2 UBN1 TDRD15 OR4F6 ZNF608
KCNU1 PRR20E MC5R ZNF750 KLHL20 OR13A1 OR2H1 OR11A1 PTPRU ZNF560 SAXO6 HLA-DQB2 CHRNE SHLD2 HOMER2 MPP7 CSMD3 ANXA8L1 FOXG1 MIER3 KRTAP19-4 FAM114A1 NXPE1 TMEM52B KRTAP23-1
POLR1B ING1 NUDT19 VN1R1 ALG10B DUSP12 ABCA12 GPHB5 KRTAP13-3 METAP2 ICE1 TAX1BP1 BCL6 ZP4 LMTK3 ZNF852 FYB2 CYP3A7-CYP3A51P OR6C3 OR5T2 CMC4 MMP12 TXLNB ATP1A4 PNKD
ALDH1L2 LRRC52 LOC100996750 SLAMF7 AIMP1 OR8K5 RIOK3 SPANXA2 COPB1 HLA-A ATP5PB CR2 IBSP TMED7 C1QBP OR2AJ1 SPEF1 FERRY3 PAFAH1B1 HNF1A ZNF302 SCGB2B2 GALNTL6 TMPRSS11A RNLS
ANKRD55 RGS18 CLEC2D ZFHX3 ANXA10 FAM170B TCL1A CCDC39 ACSL5 WFDC5 RORA H2AC11 OR52H1 ENTHD1 DEFA1B DMAP1 MSANTD3 CYP2B6 PSEN2 PDHX CA13 NPVF CDRT4 LAMB4 SRD5A3
OR5B3 PCDHA9 TTC5 SENP8 OR4F17 TBL1X IFIT3 OR5M9 HNRNPUL1 CLCA4 CD5 AMTN CORO7-PAM16 MLLT11 SLCO1B3 LYG1 ZBTB10 KLRF1 LIN9 RBM33-DT LOXL2 GYG2 OR8B8 CYP2A13 RPS6KA2
CPAMD8 IL12B MECP2 RWDD1 ZNF155 SGPP2 ZNF701 ELAPOR2 TLK1 OR52A5 KRTAP22-2 ZNF317 WDR75 OR4C12 CPPED1 ZCCHC12 RBM15 TMPRSS11D NEDD1 ZFX GSTA5 UGT2A2 KRTAP5-7 UGT2A3 SOAT1
IDS UBL4B TPH2 FUT9 FAM47B PLEKHA5 VRK1 SLC35D2 KRTAP13-2 SLC38A3 POLR3F HECA ZDHHC2 CAPZA3 PLCZ1 SGK3 FAM186A DEFB105A HIKESHI LRRN3 SOCS4 WFDC11 RNF128 TNFSF13B SERPINA3
TFAP2B TMEM167A RBM42 RPL15 USP20 GYPE CD226 LGALS3 ADH1B CCDC63 ISOC2 CYP27A1 TNFSF18 KRTAP4-3 NDST3 BCHE SCPPPQ1 CXCR1 ZNF107 GNG2 IGFN1 TRIM49D2 KMO EMID1 TMED2
KCNAB1 GABPA TCF12 POU5F1B ARMCX5-GPRASP2 PRR23D2 COPS2 MAP4K2 PLD3 SLC1A4 DNAJC12 CPLX4 PATE1 IFT140 MYT1L ADO TLR8 HYAL4 CERKL NEUROD1 RNF43 TRDN APOL6 IFNA21 AQP2
NFYC ACSM4 ISY1-RAB43 CCDC198 STK35 TFAP2D KLHDC1 CDC14A OR2AK2 CTSK BCL2A1 OR4C45 ZGRF1 MSR1 ARHGEF18 EMCN ASCC1 KRT24 MAGEB10 TMEM181 KRTAP19-3 OR51A4 ILDR2 MAEL PCDHGB4
CFHR3 MINDY4B FXR1 KCNJ6 TRIM49 ATG101 PLA2G4A OR2L5 FAM20C RHOH LCE2B CEP162 TRIM16 NDUFS4 NAGK CCR6 KLF17 USP17L10 ASB2 AUH HSD17B6 ABCA6 OR2L3 DLGAP3 RAB5B
PMEL EID1 TMEM119 CPHXL2 SNX12 FDCSP DDX56 OR5H6 KRTAP9-9 RAB33B NYAP2 ZNF679 PRAMEF13 ST6GALNAC3 RBM10 DRD3 SUGT1 SLC13A1 MMP1 OR10G2 KERA DDIAS HRNR AHNAK LY6E
KRR1 LETMD1 PRL AMPD1 A1CF SLC40A1 CDCA4 MS4A3 COL4A4 H2AC4 SPICP3 LANCL2 EPG5 ZNF670 CASC3 GALP SH3BP5 TRIM26 KCNJ2 RBL2 KIF5A RPL32 MPHOSPH9 WFDC1 MYOM3
PTH2R ZNF780B KRTAP20-2 SFI1 GLTPD2 RFTN2 ENAM CXXC4 TMOD4 CHMP5 ANXA2 JAM2 FOLR2 GTF2E1 ABRAXAS1 MBD3L2B DEFA3 DEFA1 TRIM43B MAP7D3 LMOD3 FEM1C NXPE2 ATAT1 TRPA1
SREK1IP1 GMNN OR4D9 SERTM2 ENPP1 LY9 GOLGA6L4 SMLR1 CLCA1 OR6C68 CSRP1 FRMD7 AADAC FKBP1C PMPCB OR2T33 ASB14 CTRC GRAMD2B PCDHGA6 ADAD1 PCDHA5 CD200 NPEPL1 OR5AK2
ADAMTS6 PCNX4 MID2 RAB30 CEP250 GDF5 PRKAB1 ABCG1 CIMIP4 UEVLD MISFA SLITRK6 MRPL37 ATCAY APOH LYZ ZNF705A RNF146 ALDH1L1 RNASE6 NUGGC ZNF275 RAP1B OR6Y1 COMMD10
GALNT3 EIF1AY RAB38 ADGRL4 CDH15 SERPINI2 PCDHGA9 KISS1 TSPAN1 TLR4 CREB5 DEFA5 ZNF525 MACIR LIFR NPIPB3 NPIPB4 TOMM22 NELL2 PCDHA7 ZNF610 GPNMB ARB2A CSTA MYADML2
OR8U1 CELA2A TRAF3IP2 NLRP4 TCEAL1 BRS3 ASB18 ZNF829 TRAPPC8 PHEX SMIM19 RAB43 OR1B1 CRYAB ZNF618 CLDN10 ZNF595 RASSF3 MUC7 RB1CC1 RALYL FGGY CDKL4 FDXACB1 ARID3A
MMAB CDR2 TRIM44 C1D RBM12B PKIA ZNF557 MBD3L3 MPZ APOBEC3B CMKLR1 LY86 SORBS2 MAGEA11 SIGLEC1 KPLCE BEX4 NHLRC1 PIK3C2A NUCB2 OR8H1 CCDC169-SOHLH2 RAMAC POLK CAV2
ASXL3 PPP1R36 ZNF197 RDH16 RGS20 AOAH SPINK7 CAVIN4 COL21A1 VNN2 PKD1L2 CACYBP CSNK2B NSMCE4A BMP6 COL4A2 EIF4H AMHR2 ANG SLC36A1 TOP3A DTWD2 RPL39 RAPGEFL1 OR4B1
OR5J2 HSD17B14 TMC2 SSX3 KLHL41 ARMC9 SLC22A2 PGAP1 ARMCX4 DOCK4 FAM81B NT5C1B-RDH14 KRTAP21-1 GLYAT KIAA0408 SCN2B HMGB4 CHRNA1 MS4A18 COL15A1 KYNU AHSP MMP7 RFESD LRRTM2
ZNF93 OR52E8 SH3D19 CALHM5 OR4K5 ENPP2 ASB11 KLKB1 CHD8 TAS2R39 GMIP INF2 SFTPA1 AKR1C1 PDGFRL NVL OR4N2 GP5 BDH1 FMC1-LUC7L2 KDM8 RBMXL2 RAB6D HUS1 PAMR1
YJU2 IFTAP GLIS2 SMIM44 ALG14 APOL1 ERICH3 THBS1 PCDHB7 SEH1L FSHB OBI1 ANKEF1 ZNF883 ZNF143 ZNF347 ASB1 LNC-LBCS AKAP11 P2RY14 PPP1R21 IL13RA2 COL14A1 ANKRD1 G3BP2
LDLR SPART COMMD2 NEMF ZNF558 GPR148 PCDHGB5 PPIP5K2 GIN1 TAS2R20 DIMT1 AFM TGIF2LX IPO11 KCMF1 TNXB TRIM22 TMPRSS12 SMTN ATXN1L PRKG2 SEPTIN2 PDP2 GYS2 TTPAL
TRIML1 ITLN2 XPOT MRPL33 ADCK1 RAMACL MAGEA8 BPIFB4 KRTAP19-7 KCNH8 PADI3 OR1L1 COA3 PAX4 DDC TMEM63B RAB6C SCLT1 FAM156A GTF3C6 PCDHGA5 PPIAP39 PDCD2 XCL2 OR1S1
ZNF674 PPP3CA CSNK1G3 SERPINB6 EMC4 MAGED1 PPP1R1B OR4C46 P2RX6 NEDD4 OR2T1 LRIF1 OTUB1 EDDM3A PTPRB XRCC4 NIPSNAP3B CCDC125 USP30 SNX31 GPRC5A GTF2IRD2B MUSTN1 SRFBP1 EYA1
TBC1D3G LINC02268 DUT-AS1 CAB39 OR51T1 PROX1 TAS2R7 IAPP EFCAB10 NACA ARHGEF6 LPO THSD1 OR4K14 ZNF546 SLC67A2 SLC25A2 CDH17 LUC7L PIK3C2G VSTM2A H2AL3 KRT1 KLRK1 DGAT2L6
RNF138 TCEAL6 CCDC82 JRKL OR56B1 KRTAP4-9 RXFP1 GPM6A OR8B12 ST8SIA1 EFCAB5 DMRTA1 SLC24A4 IMPG2 TBC1D8B OR5H15 KIR3DL1 SPINT4 ATP5MC2 HSFX3 ZNF729 CCDC7 ANKFN1 POU6F2 GLS2
KRTAP5-11 PIWIL3 MAPRE2 NOXRED1 DDX59-AS1 PCDHA6 DUSP19 ZNF461 TMEM144 DEFB108B AAR2 SLC44A5 LDB2 SEMA6A ZBED1 DHRSX PRPF38B ZNF229 VENTX ARHGEF7 LCE2C CAMK1G NSRP1 KRTAP11-1 GPR150
RAD51AP1 CD82 OR6J1 TGFBRAP1 CLU OAF OR52E6 CRAMP1 POU2AF2 MEPCE CSMD2 COL4A3 ITLN1 BHMT2 LRIT2 MBTPS2 KRTAP19-6 IL1A HMMR ZNF222 TMEM258 FEN1 MORN2 DHX57 PLAC8
ARID1B PFDN2 DOK4 PDE7B ROS1 AP1AR POU4F1 SPINT2 OR5H2 MYL1 PDCD1LG2 ZDHHC20 HGD MANSC1 YTHDC2 NFIB GATB ZNF532 MAPK4 LSM5 RBMY1D PIGV ATP6V0D2 METTL21C FOXN4
RBMXL3 SGCA BRK1 CNDP2 MCM8 PPP1R2B WNT3 KLHL12 IL9R SIRPG GABRB3 CLCF1 SYNDIG1 IL2RG OR52J3 ASMT ZNF184 DCUN1D1 ELSPBP1 BNIP2 OAS1 CRLF2 CCNG2 ZNF23 WNT9B
KASH5 GJE1 OR4F29 OR4F21 OR4F16 ECI2 LYZL6 FBXO48 KRT76 KRT2 HOXA3 GJD3 TRPS1 CXXC1 CTAGE8 PMS1 TUSC3 USP26 OR6C6 CPA2 TMEM186 TRIM59 PRKDC SPAG11A MCM4
ARHGEF5 GJA1 EPRS1 ZNF138 SPINK2 INVS SELENOI KDM4C INSL6 SLC17A1 FAM135A PFKFB2 EPHX4 CXCL5 ZNF426 ELP5 SSU72L3 SSU72L5 HYLS1 KIF2B TINCR RANBP3L GPR12 UBR4 ARSK
SKIC3 CRELD2 TAS2R3 MORF4L2 CSN1S1 LY6S-AS1 SMCO1 IFNAR2-IL10RB OR4A15 CTCF SUSD3 TMEM126A THRSP EBLN1 SIGLEC16 RAB40AL RBM39 ANO5 OR5K4 PFKFB3 CMC2 CLDN20 MRAP SMG8 RNF7
ZSCAN26 HSD3B2 LEAP2 TBC1D22B TMEM217 FMN2 TMEM217B AFF1 NFAT5 TRPC6 CCDC179 ZNF66 EMC2 CFAP47 CTAGE15 OPN3 SLC38A1 TARP PLPPR5 CFAP73 PLEKHM2 HBB NBAS RHOJ CRYGS
STAT4 OPRPN TOGARAM2 P2RY10 OR8A1 LPGAT1 ZNF331 TMEM94 FILIP1 OR4D1 NOL11 DAZL TCEAL7 AMER2 MYO15B ABCA4 GK2 SPMIP6 GLRA3 ZNF157 GSTK1 FRMD6 PFDN4 DEFA4 LEMD3
LEKR1 AIF1 HOXA2 NPBWR1 PRAMEF14 GPC3 ERMARD DYNLT2 THOP1 ARHGAP11B SEMA6C PGCKA1 BDP1 OR2T12 OR12D2 CABLES1 EXOC4 KIRREL3 PCSK1N PPP2R2B CBLN2 NLRP8 OR5K3 TMCC2 RNF8
MON2 OR7A17 OR4C11 SBDS SLC7A2 FUT5 MYCBP IFT22 WDTC1 GKN1 UBTFL1 HSFX4 PLEKHA8 OR52E4 NEIL3 SDR42E2 SLC6A13 DCAF13 ADH7 OTOL1 VLDLR SMARCA5 DMRTC1B OR7G1 PBRM1
RAB3GAP1 CUTC FBXW10 SLITRK5 PEX11G GPR34 ZNF507 SLC35A1 RBM7 GAP43 SELENOP TTC29 LGMN CREB3L2 ITM2B MRPL40 FZD9 TXNL4A PFAS ERC2 OR5AR1 THAP6 ZRANB2 OR2A5 IRF2
PDE1B OR2L2 GLI2 LAP3 ZNF527 SPNS1 CD36 TBX3 PAN3 DEFB119 CD19 RMND5B MPZL3 TAS2R19 RNPC3 NOTCH2 TENT5C KIF20B PSMA7 OR1L6 SELENOV TM4SF1 OR2A42 KCNH5 LYZL4
DNAI2 LCE3C SLC11A1 CHRM2 SLCO1C1 RNF215 SF3B1 OR52W1 MS4A13 ANKRD6 ROPN1 CRYBG3 MAML2 ACSM5 PM20D1 TRHDE RDH8 SPMIP2 ISCU FBF1 OR5D13 ANKRD37 ANKUB1 DSPP GZMK
IHO1 CLRN3 OR51M1 MOB4 MAPK8IP1 IGSF1 PDE4DIP BPNT1 CSF3 ZNF85 MKRN3 VPREB3 ERMN OR51S1 GLRX5 SCGB2A1 SSX7 SULT1C4 OR4D6 DCLRE1B SERPINB8 OR5D3 CPED1 ZNF891 ZNF366
OR51A2 GNB5 TRIM51G CEACAM21 SPATA7 RABL3 JADE2 SCN8A NHLH2 FGF7 SCCPDH OR12D1 GPT2 CDC5L TCHHL1 ADAM20 NEUROD6 IL31RA MYH14 VN1R5 HJV DEFB132 ATRX DHX36 OR52D1
PTCD1 ATP5MF ATP5MF-PTCD1 SLC5A4 MAGEB18 EFCAB3 SLC25A53 WBP11 CLDN2 MAGEB6 COX17 GOLGA8S GOLGA8F MAGEH1 ASGR2 SMPDL3B RNASE3 PCDHA3 PTPRQ EAF1 MLNR MALRD1 SCN3A SH2D1B SPRR2B
RBAK-RBAKDN TMPRSS11F CYTIP DNM3 PTP4A1 ANGPTL5 ARHGEF2 PTCHD4 IGF1 HDX ARL17B BOC IDI2 FANCG SPRED1 TBXA2R NPFFR1 NOX1 SUPT20HL1 NEUROD2 MAGOHB KLHL28 CRH PPARGC1B CELF2
MLLT10 DUSP2 DNAAF4 CIBAR2 CRIPTO3 UPK1B YY2 FLG MFSD11 LRRC37A3 KLHL3 NBR1 OGFOD1 BRCA1 DUSP14 TRAPPC3L PINX1 ATP6AP2 RGS6 IDNK TMEM244 DUXB CDY2A PSKH1 PCDHGB1
POT1 ZNF92 SSTR1 TRNT1 IL5RA UBQLN4 SLC9A1 OR8B4 LRRC4C ZNF431 SCIMP DEFB129 NTRK3 F13B OR8H2 PPFIBP1 TRIM36 ARR3 OR5D14 ZNF568 CORT SPCS1 PPDPFL RPP14 HTD2
SLC26A2 USP21 PCDHB11 HBE1 OR51B5 HBG2 N4BP1 VTA1 HMSD TAS2R38 MAGEA9 CPHXL SNTG1 OR5P3 TBP AHSG NDUFA5 VWA2 CALN1 GRIA2 FYCO1 PLGLB2 TTC12 FRY NRP2
OR5B2 KRTAP1-1 PGLYRP3 OR10K1 CMTM3 MMP25 XAGE1A GNLY MBD4 EPHX2 PDILT TTC33 APOBEC3C GPX8 HYPK LIPN SLC9B2 OPN1MW3 AQP6 CES4A WDR3 GGT7 SNRNP48 LECT2 TTC14
AKTIP PPP1R12B PRR15 CNOT2 GK3 FAM111A LIPM EIF5 CNTF ACSS2 PROZ KLHL14 SDE2 RAB39B BTBD2 PALM RNF141 UBXN10 SLC43A3 OR2B2 DLGAP5 SOS1 SARM1 CDKN2B E2F7
SPATA16 TEKT5 KCNN2 SH2D4A KRT7 HCAR2 CD86 UBR5 ANXA3 SSX2 ALDH1A3 ZNF551 ZNF45 NOL6 CDC123 BTN3A3 RAB42 CAPRIN2 OR2D3 LASP1NB PLOD2 SLC12A3 SECISBP2 ZW10 OR52R1
NIPAL1 TAS2R8 CELA1 CMTM8 ARID5B GLIS3 COL5A3 MYO16 TAF11L14 RIMOC1 CDH11 RESF1 NTNG2 COG1 GNAO1 ZNF521 PAFAH1B3 ZNF83 ADAM21 COX16 SYNJ2BP SYNJ2BP-COX16 CKAP2 NME4 RPL8
ADGRL3 DYNC2LI1 CEP152 COQ10B MS4A7 MS4A14 KMT2E CAPN13 IL36R ZNF501 OR1E2 TRIM60 KCNK18 GCNT2 MTO1 FAM216A ARHGAP18 PCDHGA3 NDRG1 ING3 TXNDC2 GRAP CSF1R WIPI1 SMOC1
BRD2 SMNDC1 PRKCG CHUK TEX101 HNRNPCL4 GRWD1 SFXN2 AGL CLPSL2 CASP1 PLIN1 RAD17 TPD52L3 HEATR5A OR5H1 CCR7 MSANTD3-TMEFF1 TSLIG3A BRINP2 PECR GATAD2A NEIL2 IMPACT NMUR2
NUP210L DUSP10 DCAF4L1 FGF23 H2BC21 SPATA46 NFILZ RPS3 RIPOR2 DKK2 PAGE1 RNASE4 SLC31A2 SACK1A KRTAP1-5 GAL3ST1 TMEM17 BCL11B FAM90A10 FAM90A19 ITGAD UBXN11 AMN SLITRK1 MNS1
MBNL2 SLC19A1 OPALIN ATP10A LHFPL2 IFITM10 ZNF285 DPF3 ULBP3 BCAS1 EVI2A OTOGL BARD1 FAM156B ZMAT2 COX7A2 YIPF4 PCDHB10 SGCZ GNS CHCHD6 FCRL6 DDX25 PUS3 DEF8
SIGLEC9 TBC1D30 H2AZ2 OR4F3 REPIN1 TGIF2LY OR51B6 SPMIP4 PLCG2 CARD6 EGLN2 TAS2R30 GTSF1 NEDD9 PRPF4 CDC26 OR13F1 SERTAD4 LRRN4CL CCDC169 LGALS13 LGALS14 KHDC1 GALR1 LRFN1
MBD3L4 RSL24D1 GPR82 TMEM260 HEY2 IRAG2 PRKD2 TMEM272 FBXO40 ABCF3 RTF2 TSPAN13 GTF2H2 KRTAP9-7 SPTLC1 ALDH3A2 ALDH4A1 FAM234B CYBC1 TRPM5 SLK TRIM48 RCOR3 FAM47E-STBD1 ALKBH4
DEFB105B CDCA7 KRTAP17-1 NRIP3 OR9A2 SERPINB11 MORC1 ACTR1A STK32A RPL23A KCNJ5 OR4F15 TMEM212 CDK5RAP2 RHOXF2 CLDN1 LGALS7B SCN7A PILRA RAB34 CLDN16 MYO9B HAUS8 OR2M7 PACRG
SUPT16H F2RL2 GP6 ATXN7 CLEC2A VPS54 FABP2 KRTAP10-10 GPR141 DCX ATXN7L1 NUDT4B SLC11A2 CFB ENO4 GPR149 CCDC171 IP6K1 HSD17B1 SLC25A52 ASAH2 MAVS BRAF FLOT2 SMIM3
CIC ADH1A TFPI2 AZGP1 CCNJL PLIN2 KLF11 GGTLC3 C1QTNF3 FAM107B SMIM35 SCYGR3 SLC52A1 GRPEL2 GYPC PPFIA4 GPD1L KATNBL1 NPR1 ZSCAN5C GIMD1 ZNF304 ZNF493 RORB ITPRIPL1
H3-3B KCNA4 ZNF415 NFKB1 CDH9 RSRC2 KNTC1 PRAMEF7 TRAPPC2 SERPINA9 SH3BGRL TBC1D19 UBFD1 FBXO38 OFD1 SH3TC2 EARS2 PLPPR3 TACR2 PLSCR5 POF1B SND1 FHL5 BTNL3 ZNF723
GHITM SLC25A38 PLAC1 ATG13 DDRGK1 DNTT ZFYVE26 ZNF616 MCM7 LYRM1 KIFAP3 TPRA1 MARS1 NUS1 CHMP4C SSR1 RBP3 COG3 CENPN CTSH CCNT2 SPRR2F SCRN3 CIRSR UBQLN2
OR5L2 BRIP1 FAM187A COL10A1 LRRC17 TMEM236 TENT2 GNMT ZNF429 CATIP MAPK6 DEFB127 SRR RBM46 LRRC19 CCDC152 LUM TUBB2A ZIM3 SAMD3 CERS4 RASL12 KCNRG TMEM200A CLDN18
DNAAF3 KRTAP7-1 TEX19 MOV10 ARHGDIB NDUFV1 OTULINL MAPK1IP1L POTEG POTEB ETS2 AGBL4 MMP16 PRCD METTL16 NMUR1 POLR3GL PLXDC1 LRRTM1 ELAVL4 TOM1 GLIPR1L1 WNT16 CRCP SRP54
SPOP DYRK3 FAM177A1 BTN3A1 UNG GPHN MARCHF2 WASL-DT ADGRE2 RBM28 DTNA OR5H14 SLC51B HNRNPA2B1 FCRLB SLC35G2 PHACTR1 NIFK UNC50 COA5 SGK1 ATP6V1C2 BDKRB1 RAPGEF3 LAMTOR1
ANAPC16 FOXN3 RNASE9 PFN4 ARPP19 KLHL8 TBXAS1 PMFBP1 FABP6 PNISR UMOD RARS2 FAM186B RNF25 ORC3 SSU72L6 SCYGR5 CCDC174 OR4A47 KRTAP29-1 SLC22A24 CD52 SMTNL1 MARCHF5 BNIP5
SMIM18 CCDC141 ATF7 KDSR-DT SIGLEC11 GSK3A MLC1 GREM2 SDC1 RXRG ZSCAN23 SLC6A1 ZNF582 TARM1 MS4A5 NPIPB13 SLC35H1 SOCS5 ZNF561 MS4A4E MYL5 NPM2 PIN4 ABCA9 RNASE12
OR2F2 SCFD2 UBE2D1 LGALS9C LYPD8 NIT1 ZSCAN10 RAD51D SYNM FNDC8 NBEAL2 LGALSL MBD3L1 GPR162 ADAMTS13 KRTAP3-3 CCDC70 MCCD1 SYT12 HSD3B1 ATP6V1G3 TECRL BAAT AKR1C4 SPANXB1
IL13RA1 DEFB112 KCNAB2 RINT1 SLC23A1 ADAMTS4 OR10H2 CHD9NB STARD3NL ZBTB1 BBS12 GLMP TFE3 ETFRF1 DNAI7 EPCIP ZNF510 WDR70 GRXCR2 RCBTB1 ATP13A5 AVL9 HMG20A RPRD1A PCNX2
EIF2B2 MGAM UNC13D NME9 KLRF2 PDZD2 RBM19 LCTL KPNA5 NAB1 ZBTB6 DCPH1 DCAF6 DUSP29 XRRA1 SPCS2 EVI2B NKAIN1 CDC42EP2 ALG8 KRTAP10-7 CNTD1 SCGB1D1 MRAS ABL1
SPINK9 SERINC2 HSPA14 HDAC3 ALPK1 ZGPAT DES MAGEB17 SUN3 OR51Q1 TRAF3IP3 XPO7 MRGPRX4 CFAP57 BCR PIKFYVE TTC9 BFSP1 OXT MRO OR1D2 SERPINF1 CDNF PPFIA1 ATP11B
RPL41 ASB15 RELL2 PXDNL AKR1D1 AASDHPPT ID2 FMR1NB PNPLA4 FBXO25 GATA1 VSIG8 DSTN OR2T5 ZNF524 PLAAT1 MSANTD7 KRABD1 FANCL PIP4P2 DUT GEMIN8 RPAIN THADA GARIN1A
MC3R MS4A1 URAD MEDAG GLP2R GSG1L2 TM9SF4 GPR179 APLF FMNL1-AS1 LRTOMT LRRC51 COX4I1 ERI3 IGLL5 DEK GXYLT2 PCDHB5 KHNYN ITGAV CTU1 FABP4 FCSK THYN1 CCL18
ADGRD2 DMAC2 CFC1 METTL14 PFKFB1 TGM2 MST1R FAF1 ZNF333 SFRP4 GTF3C1 LAIR1 PSMD4 MTOR GOLT1B CHAF1B AARS2 RECQL SMIM8 SLC35G6 SMUG1 ADGRE3 FAM153A OR2A14 NDUFC2
PM20D2 BEST1 IQGAP1 APH1A SEPTIN8 KATNIP DORIP1 PRAMEF18 EXOC1L CDH10 MYLK4 SEC62 BTG4 COPS3 PPP2R1A DCBLD1 NOX3 IGSF8 DEFB121 LNX1 ORM2 MGME1 FAM204A NLGN4X GABRR3
SETD1A OR5AS1 MPP2 OR10H3 XRCC5 SPANXN1 BROX YEATS4 HEPACAM2 C1GALT1C1 RIPK3 TBKBP1 CHIC2 CLEC7A MYC ACAD11 ITPKA CDC42EP1 CASS4 GABPB2 CDC42SE1 PARD3B POLR1E DNAH3 CHD6
IQCK SLC4A9 PCDHB6 OCEL1 WDR64 H2AZ1 OR13H1 USP40 TMEM219 KAT5 GUCY1A1 CA3 UFC1 ARL15 PCDHA4 MZB1 CLRN1 AKR1B10 NR2F1 FMOD FHAD1 OPTC KIF24 CCDC146 PIGC
INTS10 AK9 MYO1B CRYGD ZNF518A PTGER2 ARMC1 OSBPL3 ADRB2 CLEC12A NAPSA MLPH SCN10A H1-7 EIF3I CENPQ MMUT SYSRN FGFBP2 GPX5 APBB2 USH2A TBC1D3I ITGA1 PELO
MDFIC RAG2 TGM4 TCEANC SLC34A2 EYS SEC24C HNRNPH1 PSD4 COPG1 URM1 DMGDH TGIF2 NUFIP1 GPALPP1 AMY1C RYR2 ZNF324 PIM2 ETNK1 REXO1 PPP2CB TRIM6-TRIM34 LPL MS4A6E
P2RY13 MED12 PCLAF SP140L SRPRB PALLD GSTM1 GSTM5 SCAND3 SLC39A9 IL16 CLEC10A OR51I2 MCM9 IFIT1B CRTAM SPATA19 LGALS12 PLCL1 HTATIP2 TPGS1 SLC7A8 DNAJB2 BPIFC CLNK
APLP1 KIF14 ZNF30 ZBED11 KANTR OR13C8 COA6 SFXN5 AGTR1 TBC1D3K HMGCLL1 OCLN SCYGR4 TBC1D3E MAP3K4-AS1 BLOC1S6 OR10X1 IFT43 ARL4D SMIM10 SEMA6D PEX26 SLC39A10 MESD ACLY
HJURP ODAD4 OR2C1 TUT1 SGSM3 POLR1D KIAA2012 MS4A15 FAABTP PFN2 OR5T3 BLID TMED6 TMEM100 LYPD4 ANTXRL SST HAVCR1 CPSF4L LRRFIP2 DMRTC2 USP13 ROBO2 NR2C2 GPR55
HIP1R MYH7 CRYBG2 REXO5 LORICRIN RGS17 CCDC150 SNF8 RIMBP3B PARP11 MED25 CD274 ZNF860 PPM1N PLK1 EXOSC5 WHAMM OR8G1 NPIPB6 MMRN1 PWWP3B KLHL18 C1QB ZNF705G IFNA13
TSLIG3B EGR4 PCDHGA1 CLIC2 STX7 RGPD1 ARHGEF15 TUBB8 TNFRSF19 TBC1D3L GRAMD1C RACK1 POU2AF3 PEDS1 UQCRQ MROH2B POLR3G RAD54B CARD8 FADS2 DDX27 IFIT2 ERCC8 NDUFAF2 PHLDB1
IMPDH2 PCDH20 TRAT1 WNT1 USP18 PCDHA11 DNAJC19 ABHD17B EIF2S3 MTURN PCDHGA10 CLDN8 MSRB2 MYH15 NSD3 OR2B8 PARL YWHAB FAM8A1 TMEM123 LRRC66 KBTBD2 PCDHB12 KRTAP2-2 SPATA9
INPP1 APBB1IP TARS2 TRDMT1 APOL3 ZBBX OR6C76 HELQ MRPS18C FANCC FCRL4 OR9A4 HVCN1 ARGFX TPD52 CD200R1L IFNA2 KRTAP10-11 GRB7 PRSS16 CCR3 PCK1 MASP1 DGLUCY IQCJ-SCHIP1
IQCJ TMPRSS11B KLF7 MED14 PGLS OR9I1 OR2A1 ZNF17 FRMPD2 DCP2 OR1L8 ORMDL3 KCNK10 PAPOLA ACKR2 HIGD1A PLA2G4E NUDCD2 ZNF22 MNDA IL19 MANBAL KIR2DS4 OR6C2 PIP5K1A
PRSS38 PACRGL NLRP10 DDX19B OR51E2 AARS1 OR51C1 TRHR RSPH9 OR10J1 SLC25A21 MICU3 FBXW9 CRISP1 COL19A1 UGT2B7 HLA-G RMND1 PXMP4 MYOF SCAF1 GCG S100A7A ATP1B3 MBD3L5
TSHB SMAD1 STING1 SLC15A3 SLC17A2 MIA3 MAP1B ANKS1A CDC37 AZIN1 CALY PRPH2 CHST10 PPIG NRDE2 PMAIP1 AVIL MAD2L1 LIN7B TMEM204 PRKD3 AHR DLL3 TTLL10 GNA15
GLYATL2 MRPL47 SMYD5 RBSN PRR5L KAZN USP32 SMIM10L1 GREM1 LANCL1 SNX11 PPP5C TPH1 NDUFB5 CSNK2A2 ETV3 TCEAL5 CFLAR SLC39A13 B3GNT2 TREML2 HEPHL1 ENSA WWTR1 GPR183
FBXW2 CYP4F12 LRRC2 ZBTB40 ZNF284 OVGP1 PCDHA8 HPRT1 CLEC3B BBS2 ARF1 MRPL4 FLT3LG HIF1AN ABHD13 PDPK1 TUBA4B TAF11 IMPG1 SPATA31C2 ELOVL2 SFTPA2 FAM241A PRORP TCIM
SPACDR ZNF606-AS1 FAM90A23 TAF11L7 FAM90A7 FAM90A12 FAM90A11 FAM90A24 FAM90A22 PRAME OR2G6 IFI44 OR51G1 NXPE3 STMP1 NRAS KLK14 NUP155 ZMYM4 COX5A EDA2R NPAT UGT3A1 ITGB6 LY6G6F
LY6G6F-LY6G6D SH3BP5L WDR5 UGT2B11 RPP40 IFNK NAPG TRIM40 UBE2T NFAM1 RIMBP2 NHP2 MAGEB3 ZCCHC8 TEDDM1 MRPS30 ZC2HC1C OR4K13 CASP4 HEATR3 ALKBH6 OR10S1 TANK URGCP DEFB128
ALDH1A2 RHD IFI6 ZSCAN5A TREM1 HSH2D TBC1D2 CP GGACT ZNF256 IARS1 TMEM182 OR4D10 CRISP2 RTN4IP1 PSMD3 RAPGEF4 OR8G5 GSTA1 GSTA2 FKBP14 SGMS2 SDHA EQTN CCDC127

Gene list: FOXH1
forkhead box H1. FOXH1 encodes a human homolog of Xenopus forkhead activin signal transducer-1. FOXH1 protein binds SMAD2 and activates an activin response element via binding the DNA motif TGT(G/T)(T/G)ATT. [provided by RefSeq, Jul 2008] (NCBI Entrez Gene Database, 8928)
Link: https://ncbi.nlm.nih.gov/gene/8928
